MP_ABNORMAL_CAJAL_RETZIUS_CELL_MORPHOLOGY
Mus musculus, MSigDB 2026.2.Mm, Mammalian Phenotype Ontology

any structural anomaly of the distinct population of large, bipolar cells, distributed in a continuous band along the marginal zone of the cortex extending to the molecular layer of the dentate gyrus

Exact source: MP:0008030

Members (10):
Adgrg1, Dmrta2, Fkrp, Kit, Lamc1, Neurog2, Pomgnt1, Prx, Psen1, Trp73
